Set: Flower_bud
Species: Homo sapiens
Database: Enrichr library Jensen TISSUES
Set type: genes or proteins expressed in a tissue or cell type
Resource: http://tissues.jensenlab.org/

Genes (13):
- IAH1 (isoamyl acetate hydrolyzing esterase 1 (putative))
- SMAD5-AS1 (SMAD5 antisense RNA 1)
- RAD52 (RAD52 DNA repair protein)
- RPS23 (ribosomal protein S23)
- ABT1 (activator of basal transcription 1)
- NOC3L (NOC3 like DNA replication regulator)
- CLPTM1 (CLPTM1 regulator of GABA type A receptor forward trafficking)
- SF3B2 (splicing factor 3b subunit 2)
- NLN (neurolysin)
- MCF2L2 (MCF.2 cell line derived transforming sequence-like 2)
- KHDRBS2 (KH RNA binding domain containing, signal transduction associated 2)
- TRIT1 (tRNA isopentenyltransferase 1)
- MT-ATP6 (mitochondrially encoded ATP synthase 6)
